Respiratory system_CT1_lung parenchyma resident eosinophil
Homo sapiens, Harmonizome dataset HuBMAP ASCT+B Annotations

Link: http://purl.obolibrary.org/obo/CL_0019015
Set type: cell type
Association: gene-cell type associations from curated genetic association studies
Measurement: association by various assays and literature curation

Genes (7):
CCR1, CCR3, CD53, CD9, CORO1A, EPX, PTPRC
